MACF1 (Homo sapiens): relations recorded in curated interaction databases

MACF1 interacts with ABCE1 (BioGRID) [PMID 25659154]; ACTA1 (HPRD) [PMID 10601340]; ACTB (BioGRID) [PMID 34079125]; ADAMTS13 (BioGRID) [PMID 33961781]; AFDN (BioGRID) [PMID 34079125]; AFG3L2 (BioGRID) [PMID 33961781]; AGPAT1 (HPRD) [PMID 15174051]; AGR2 (BioGRID) [PMID 30575818]; AKR7L (BioGRID) [PMID 33961781]; ALX3 (IntAct/BioGRID) [PMID 28514442]; AMMECR1L (IntAct/BioGRID) [PMID 26186194, 28514442, 33961781]; ANLN (BioGRID) [PMID 31586073]; APC (IntAct/BioGRID) [PMID 20936779]; APOA1 (IntAct/BioGRID/HPRD) [PMID 15174051]; APOC1 (HPRD) [PMID 15174051]; APOC3 (HPRD) [PMID 15174051]; ATF7IP (BIND/IntAct/HPRD) [PMID 15231748]; ATOH1 (BioGRID) [PMID 27542412]; ATP5F1B (IntAct/BioGRID) [PMID 30021884]; AURKB (IntAct/BioGRID) [PMID 32707033]; BAG6 (IntAct/BioGRID) [PMID 26496610]; BAP1 (BioGRID) [PMID 35446349]; BCAR1 (IntAct) [PMID 28007913]; BMI1 (IntAct) [PMID 34316702]; BRWD3 (BioGRID) [PMID 31753913].
MACF1 interacts with BTBD8 (IntAct/BioGRID) [PMID 26496610]; C11orf52 (BioGRID) [PMID 34079125]; C1QA (HPRD) [PMID 15174051]; C1QC (HPRD) [PMID 15174051]; C2CD4B (BioGRID) [PMID 33961781]; CAMSAP2 (BioGRID) [PMID 34079125]; CAPZA2 (IntAct/BioGRID) [PMID 26496610]; CAV1 (BioGRID) [PMID 34079125]; CBX3 (BioGRID) [PMID 35831314]; CCDC8 (BioGRID) [PMID 24711643]; CCT2 (BioGRID) [PMID 35831314]; CCT4 (BioGRID) [PMID 35831314]; CD2AP (IntAct) [PMID 31413325]; CDC5L (IntAct/BioGRID) [PMID 17043677, 20467437]; CDH1 (BioGRID) [PMID 25468996]; CDKL5 (IntAct/BioGRID) [PMID 26186194, 28514442]; CEBPA (BioGRID) [PMID 18239623]; CEP170P1 (IntAct/BioGRID) [PMID 26496610]; CEP63 (IntAct/BioGRID) [PMID 17043677, 31413325, 35709258]; CFTR (IntAct) [PMID 31324722, 36012204]; CHMP4C (BioGRID) [PMID 31586073]; CIT (BioGRID) [PMID 31586073]; CLASP1 (BioGRID) [PMID 35271311]; CLU (HPRD) [PMID 15174051]; CNMD (HPRD) [PMID 15174051].
MACF1 interacts with CNTNAP2 (IntAct/BioGRID/HPRD) [PMID 12421765]; CNTNAP4 (IntAct/BioGRID/HPRD) [PMID 12421765]; CP (HPRD) [PMID 15174051]; CSNK2A1 (BioGRID) [PMID 35271311]; CSRP1 (BioGRID) [PMID 22863883]; CTBP1 (IntAct) [PMID 31041561]; CTNNA1 (BioGRID) [PMID 34079125]; CTSL (HPRD) [PMID 15174051]; CUL3 (IntAct/BioGRID) [PMID 21145461, 35563538]; CUL7 (BioGRID) [PMID 24711643]; CXADR (BioGRID) [PMID 34079125]; DAXX (IntAct/BioGRID) [PMID 26496610]; DCTN1 (BioGRID) [PMID 34079125]; DHX38 (BioGRID) [PMID 35831314]; DIRAS3 (BioGRID) [PMID 34079125]; DISC1 (IntAct/BioGRID) [PMID 17043677, 31413325]; DNAJC2 (BioGRID) [PMID 33957083]; DNAJC5 (BioGRID) [PMID 33957083]; DNTT (HPRD) [PMID 15174051]; DSCAM (IntAct) [PMID 35914814]; DSCR9 (IntAct) [PMID 35914814]; DTNBP1 (IntAct/BioGRID) [PMID 17043677]; DVL2 (BioGRID) [PMID 34299191]; ECT2 (BioGRID) [PMID 31586073]; EFTUD2 (BioGRID) [PMID 28515276].
MACF1 interacts with EIF5A (BioGRID) [PMID 22939629]; EPB41L4A (BioGRID) [PMID 34079125]; ESR1 (IntAct/BioGRID) [PMID 31527615, 34591612]; ESR2 (BioGRID) [PMID 29509190]; ESRRA (BIND/BioGRID/HPRD) [PMID 15604093]; EXOC1 (IntAct/BioGRID) [PMID 17043677, 31413325]; EZR (BioGRID) [PMID 34079125]; FAM83C (HPRD) [PMID 15174051]; FBXW7 (BioGRID) [PMID 33658012]; FGA (HPRD) [PMID 15174051]; FGD5 (BioGRID) [PMID 33762435]; FHL1 (IntAct/BioGRID) [PMID 23414517]; FLOT1 (BioGRID) [PMID 34079125]; FMR1 (IntAct) [PMID 31413325]; FN1 (IntAct/BioGRID/HPRD) [PMID 15174051, 19738201]; G3BP1 (BioGRID) [PMID 26777405]; GJA1 (BioGRID) [PMID 34079125]; GOLGA1 (BioGRID) [PMID 34079125]; GOLGA4 (BIND/HPRD) [PMID 15265687]; GOT1 (BioGRID) [PMID 33961781]; GSK3A (BioGRID) [PMID 36779422]; GSK3B (IntAct/BioGRID) [PMID 29568061, 36779422]; HECW2 (BioGRID) [PMID 24163370]; HEXIM1 (BioGRID) [PMID 29845934]; HNRNPL (BioGRID) [PMID 28611215].
MACF1 interacts with HRAS (IntAct) [PMID 30194290]; HUWE1 (BioGRID) [PMID 22939629]; ID2 (IntAct/BioGRID) [PMID 28514442]; IGKC (HPRD) [PMID 15174051]; ISCA1 (BioGRID) [PMID 33961781]; JUN (IntAct/BioGRID) [PMID 20936779]; KATNAL2 (IntAct) [PMID 26929214]; KATNB1 (IntAct) [PMID 26929214]; KATNBL1 (IntAct) [PMID 26929214]; KCNK3 (IntAct) [PMID 36012204]; KIF14 (BioGRID) [PMID 31586073]; KIF20A (BioGRID) [PMID 31586073]; KIF23 (BioGRID) [PMID 31586073]; KRAS (IntAct/BioGRID) [PMID 30194290, 34079125]; KRT1 (HPRD) [PMID 15174051]; KRT16 (HPRD) [PMID 15174051]; KRT9 (HPRD) [PMID 15174051]; LAMP1 (BioGRID) [PMID 34079125]; LCK (BioGRID) [PMID 34079125]; LCOR (IntAct) [PMID 35914814]; LOXL2 (BioGRID) [PMID 31409639]; LRBA (BioGRID) [PMID 35831314]; LYN (BioGRID) [PMID 34079125]; MAD2L1 (IntAct/BioGRID) [PMID 26496610]; MAGI1 (IntAct) [PMID 20174651].
MACF1 interacts with MAPK9 (IntAct/BioGRID) [PMID 20936779]; MAPRE1 (IntAct/BioGRID) [PMID 23001180, 26186194, 28514442, 33961781, 34079125, 35271311]; MAPRE3 (BioGRID) [PMID 34079125]; MARCKS (BioGRID) [PMID 34079125]; MARK3 (BioGRID) [PMID 29089450]; MAST1 (IntAct/BioGRID) [PMID 32707033]; MCM2 (BioGRID) [PMID 25963833]; MEPCE (BioGRID) [PMID 29845934]; MKRN2 (BioGRID) [PMID 32460013]; MOCOS (HPRD) [PMID 15174051]; MOV10 (BioGRID) [PMID 22658674]; MPG (IntAct) [PMID 17353931]; MTHFD1L (IntAct) [PMID 20174651]; MTNR1B (IntAct/BioGRID) [PMID 26514267]; MTUS2 (IntAct/BioGRID) [PMID 28514442]; MYC (BioGRID) [PMID 29467282, 35013218]; MYH9 (IntAct/BioGRID) [PMID 26496610]; NAA40 (BioGRID) [PMID 33916271]; NBR1 (BioGRID) [PMID 33545068]; NHLRC2 (BioGRID) [PMID 30397336]; NLRP1 (HPRD) [PMID 15174051]; NRAS (IntAct/BioGRID) [PMID 30194290]; NRCAM (IntAct/BioGRID/HPRD) [PMID 12421765]; NRIP1 (IntAct) [PMID 35914814]; NRXN1 (IntAct/BioGRID/HPRD) [PMID 12421765].
MACF1 interacts with NRXN2 (IntAct/BioGRID/HPRD) [PMID 12421765]; NUMA1 (IntAct/BioGRID) [PMID 30021884]; NUPR1 (BioGRID) [PMID 32780723]; NXF1 (BioGRID) [PMID 22658674]; OBSL1 (BioGRID) [PMID 24711643, 31343991]; OCLN (BioGRID) [PMID 34079125]; OPTN (IntAct) [PMID 20195357]; PCNT (IntAct) [PMID 35914814]; PDE4B (HPRD) [PMID 15174051]; PDIA6 (BioGRID) [PMID 22939629]; PFN1 (BioGRID) [PMID 34079125]; PKNOX1 (IntAct) [PMID 35914814]; PLEKHA4 (BioGRID) [PMID 31091453]; PLXND1 (IntAct/BioGRID/HPRD) [PMID 12421765]; POLR3G (HPRD) [PMID 15174051]; PPP1R12A (BioGRID) [PMID 35831314]; PPP2R5E (BioGRID) [PMID 35831314]; PRKCD (BioGRID) [PMID 20395553]; PRNP (IntAct/BioGRID) [PMID 29791485]; PSMD5 (BioGRID) [PMID 22939629]; PTPN5 (HPRD) [PMID 15174051]; PXN (BioGRID) [PMID 34079125]; QDPR (HPRD) [PMID 15174051]; RAB21 (IntAct) [PMID 22705394]; RAB35 (BioGRID) [PMID 34079125].
MACF1 interacts with RAB5A (BioGRID) [PMID 34079125]; RABEPK (HPRD) [PMID 15174051]; RAC1 (BioGRID) [PMID 31871319]; RAC2 (BioGRID) [PMID 31871319]; RAC3 (BioGRID) [PMID 31871319]; RBM14 (BioGRID) [PMID 35271311]; RDX (BioGRID) [PMID 33961781, 34079125]; RHBDD1 (BioGRID) [PMID 26300397]; RHOA (BioGRID) [PMID 31871319]; RHOB (BioGRID) [PMID 31871319, 34079125]; RHOC (BioGRID) [PMID 31871319]; RHOD (BioGRID) [PMID 31871319]; RHOF (BioGRID) [PMID 31871319]; RHOG (BioGRID) [PMID 31871319]; RHOJ (BioGRID) [PMID 31871319]; RHOU (BioGRID) [PMID 31871319]; RIGI (BioGRID) [PMID 32513696]; RIPK4 (IntAct) [PMID 35914814]; RNF43 (BioGRID) [PMID 34702444]; RPL14 (IntAct/BioGRID) [PMID 30021884]; RPL6 (IntAct/BioGRID) [PMID 30021884]; RPS6KA2 (BioGRID) [PMID 31678930]; S100A8 (IntAct) [PMID 20174651]; S100A9 (IntAct) [PMID 20174651]; SAFB2 (HPRD) [PMID 15174051].
MACF1 interacts with SAP18 (IntAct) [PMID 17353931]; SCYL1 (IntAct/BioGRID) [PMID 32707033]; SERTAD3 (HPRD) [PMID 15174051]; SETX (HPRD) [PMID 15174051]; SFN (IntAct/BioGRID) [PMID 36931259]; SHMT2 (BioGRID) [PMID 22658674]; SIRT7 (BioGRID) [PMID 22586326]; SKIC2 (IntAct) [PMID 20174651]; SKIL (BIND/IntAct/BioGRID/HPRD) [PMID 15231748]; SNAP29 (IntAct/BioGRID) [PMID 26186194, 28514442]; SNAP47 (IntAct) [PMID 26359495]; SNAPIN (IntAct/BioGRID) [PMID 23414517]; SNCA (BioGRID) [PMID 36634849]; SNRPB (BioGRID) [PMID 35271311]; SNRPC (BioGRID) [PMID 35271311]; SOX2 (IntAct/BioGRID) [PMID 23667531]; SRPK2 (BioGRID) [PMID 26167880]; SSB (BioGRID) [PMID 35831314]; ST13 (BioGRID) [PMID 35831314]; STAU1 (BioGRID) [PMID 36232890]; STX6 (BioGRID) [PMID 34079125]; SYNCRIP (IntAct/BioGRID) [PMID 26496610]; SYNE3 (BioGRID) [PMID 34079125]; TANGO6 (IntAct/BioGRID/HPRD) [PMID 12421765]; TENM1 (BioGRID) [PMID 25648896].
MACF1 interacts with TERF2 (BioGRID) [PMID 20811636]; TES (BioGRID) [PMID 28378594]; TESC (IntAct) [PMID 31413325]; TMOD1 (BioGRID) [PMID 34079125]; TNIK (IntAct/BioGRID) [PMID 17043677, 31413325]; TNS3 (HPRD) [PMID 15174051]; TRAF3IP1 (IntAct/BioGRID) [PMID 17043677, 31413325]; TREH (HPRD) [PMID 15174051]; TRIM67 (BioGRID) [PMID 36215168]; TTC29 (BioGRID) [PMID 26186194]; TTR (HPRD) [PMID 15174051]; TUFM (BioGRID) [PMID 35831314]; TXNDC2 (HPRD) [PMID 15174051]; UBC (BioGRID) [PMID 28190767]; UBE2O (BioGRID) [PMID 34921745]; USP14 (BioGRID) [PMID 33737492]; USP7 (BioGRID) [PMID 25925205, 36243803]; VCAM1 (IntAct/BioGRID) [PMID 19738201, 22623428]; VCL (BioGRID) [PMID 34079125]; VIRMA (BioGRID) [PMID 29507755]; WASL (BioGRID) [PMID 35831314]; WDR5 (BioGRID) [PMID 33022573]; YBX3 (BioGRID) [PMID 22863883]; YWHAB (IntAct/BioGRID) [PMID 35271311, 36931259]; YWHAE (IntAct/BioGRID) [PMID 26344197, 35271311, 36931259].
MACF1 interacts with YWHAG (IntAct/BioGRID) [PMID 36931259]; YWHAH (IntAct/BioGRID) [PMID 36931259]; YWHAQ (IntAct/BioGRID) [PMID 36931259]; YWHAZ (IntAct/BioGRID) [PMID 35271311, 36931259]; ZBTB33 (HPRD) [PMID 15174051]; ZDHHC5 (IntAct) [PMID 31402609]; ZRANB1 (BioGRID) [PMID 35944360]; ZYX (BioGRID) [PMID 34079125].